Set: oxytetracycline BOSS
Species: Homo sapiens
Database: Enrichr library DSigDB
Set type: genes related to a drug: targets, kinase assay hits, perturbation signatures and literature links
Resource: http://tanlab.ucdenver.edu/DSigDB/DSigDBv1.0/

Genes (46):
- PABPC1 (poly(A) binding protein cytoplasmic 1)
- BAZ2B (bromodomain adjacent to zinc finger domain 2B)
- POLB (DNA polymerase beta)
- MAPT (microtubule associated protein tau)
- VCP (valosin containing protein)
- PAFAH1B3 (platelet activating factor acetylhydrolase 1b catalytic subunit 3)
- RECQL (RecQ like helicase)
- TNNI3 (troponin I3, cardiac type)
- BBS9 (Bardet-Biedl syndrome 9)
- DNMT1 (DNA methyltransferase 1)
- GPX1 (glutathione peroxidase 1)
- BCL2L1 (BCL2 like 1)
- HIF1A (hypoxia inducible factor 1 subunit alpha)
- SOD1 (superoxide dismutase 1)
- TNNT2 (troponin T2, cardiac type)
- KSR1 (kinase suppressor of ras 1)
- PPP1CA (protein phosphatase 1 catalytic subunit alpha)
- WRN (WRN RecQ like helicase)
- MPI (mannose phosphate isomerase)
- ARNT (aryl hydrocarbon receptor nuclear translocator)
- GSTO1 (glutathione S-transferase omega 1)
- RIN1 (Ras and Rab interactor 1)
- FBN1 (fibrillin 1)
- MCL1 (MCL1 apoptosis regulator, BCL2 family member)
- PAFAH2 (platelet activating factor acetylhydrolase 2)
- POLK (DNA polymerase kappa)
- EIF4G1 (eukaryotic translation initiation factor 4 gamma 1)
- EHMT2 (euchromatic histone lysine methyltransferase 2)
- ABL1 (ABL proto-oncogene 1, non-receptor tyrosine kinase)
- SUMO1 (small ubiquitin like modifier 1)
- CBX1 (chromobox 1)
- PLK1 (polo like kinase 1)
- KDM4A (lysine demethylase 4A)
- POLH (DNA polymerase eta)
- KAT2A (lysine acetyltransferase 2A)
- CTDSP1 (CTD small phosphatase 1)
- TNNC1 (troponin C1, slow skeletal and cardiac type)
- CACNA1H (calcium voltage-gated channel subunit alpha1 H)
- PLA2G7 (phospholipase A2 group VII)
- FEN1 (flap structure-specific endonuclease 1)
- GLS (glutaminase)
- EIF4H (eukaryotic translation initiation factor 4H)
- TACC3 (transforming acidic coiled-coil containing protein 3)
- THRB (thyroid hormone receptor beta)
- SLC7A1 (solute carrier family 7 member 1)
- PAFAH1B2 (platelet activating factor acetylhydrolase 1b catalytic subunit 2)
